# axonal transport of messenger ribonucleoprotein complex

Organism: Rattus norvegicus
Source: Gene Ontology annotations
Aspect: biological process
Evidence codes: IDA direct assay; IMP mutant phenotype

The directed movement of a messenger ribonucleoprotein complex along microtubules in axons.

Genes annotated directly (1):
- Terf2 (telomeric repeat binding factor 2): involved in, IDA (occurs in hippocampal formation) PMID:26586091; IMP (occurs in hippocampal formation) PMID:26586091

Identifier: GO:0099088
Synonyms: axonal transport of mRNA RNP complex
Parent terms: is a axonal transport
